abnormal external female genitalia morphology
Mus musculus, Mouse Genome Informatics, Mammalian Phenotype annotations of single-gene genotypes

any structural anomaly of the external feminine genital organs, collectively known as the vulva and composed of the mons pubis, the labia majora and minora, the clitoris, the vestibule of the vagina and its glands, and the opening of the urethra and of the vagina

Identifier: MP:0003126
Synonyms: abnormal cunnus morphology; abnormal external female genital organs morphology; abnormal vulva morphology
Parent terms: is a abnormal female genitalia morphology
Child terms with annotated genes: abnormal clitoris morphology (9); abnormal labium morphology (1); small vulva (2); absent external female genitalia (3); ambiguous external female genitalia (1)

Genes whose perturbation gives this phenotype (5):
- Rora (RAR-related orphan receptor alpha): Rora<sg>/Rora<sg> PMID:1590727
- Crsl: Crsl/Crsl<+> PMID:16207732
- Chd7 (chromodomain helicase DNA binding protein 7): Chd7<Whi>/Chd7<+> PMID:16207732; Chd7<Flo>/Chd7<+> PMID:16207732
- Igf2r (insulin-like growth factor 2 receptor): Igf2r<tm1Stw>/Igf2r<+> PMID:8001817
- Lrp6 (low density lipoprotein receptor-related protein 6): Lrp6<Gt(Ex187)Byg>/Lrp6<Gt(Ex187)Byg> PMID:19653321; Lrp6<tm1.2Cjz>/Lrp6<tm1.2Cjz> PMID:19653321; Lrp6<tm1.2Cjz>/Lrp6<Gt(Ex187)Byg> PMID:19653321

Further genes annotated to more specific terms (13):
Wnt5a, Efnb2, Gata5, Lhb, Kl, Tbx3, Lhcgr, Fshr, Dact1, Inhba, Cyp19a1, Trp63, Shh
